# regulation of eIF2 alpha phosphorylation by heme

Organism: Mus musculus
Source: Gene Ontology annotations
Aspect: biological process
Evidence codes: IGI genetic interaction; IMP mutant phenotype

Any process that modulates the rate, frequency, or extent of eIF2 alpha phosphorylation as a result of heme levels.

Genes annotated directly (3):
- Eif2ak1 (eukaryotic translation initiation factor 2 alpha kinase 1): acts upstream of or within, IGI with Fech PMID:15931390
- Fech (ferrochelatase): acts upstream of or within, IGI with Eif2ak1 PMID:15931390; IMP PMID:15931390
- Hbb-b1 (hemoglobin, beta adult major chain): acts upstream of or within, IMP PMID:15931390

Identifier: GO:0010999
Parent terms: is a regulation of protein phosphorylation; is a regulation of translational initiation; is a regulation of cellular response to stress
Regulates: regulates regulation of translational initiation by eIF2 alpha phosphorylation
